Gene set: Adenocarcinoma of duodenum
Species: Homo sapiens
Database: Enrichr library DisGeNET
Set type: genes associated with a disease
Resource: https://www.disgenet.org

Genes (9):
- BECN1 (beclin 1)
- MLH1 (mutL homolog 1)
- KRAS (KRas proto-oncogene, GTPase)
- APC (APC regulator of Wnt signaling pathway)
- CD44 (CD44 molecule (IN blood group))
- MSH2 (mutS homolog 2)
- MUC6 (mucin 6, oligomeric mucus/gel-forming (gene/pseudogene))
- PMS2 (PMS1 homolog 2, mismatch repair system component)
- GRP (gastrin releasing peptide)
